Organism: Homo sapiens
Source: Probes & Drugs

Targets (5):
- AGTR1 (angiotensin II receptor type 1): antagonist; biochemical pActivity 8.77
- AGTR2 (angiotensin II receptor type 2): antagonist
- CYP2C8 (cytochrome P450 family 2 subfamily C member 8): biochemical pActivity 5.26
- CYP3A4 (cytochrome P450 family 3 subfamily A member 4): biochemical pActivity 5.26
- EDNRA (endothelin receptor type A): antagonist; biochemical pActivity 8.03; drug target

Compound: SPARSENTAN
